absent supraoccipital bone
Mus musculus, Mouse Genome Informatics, Mammalian Phenotype annotations of single-gene genotypes

absence of the bone on the dorsal side of the great foramen of the skull, usually forming a part of the occipital in the adult, but distinct in the young

Identifier: MP:0004443
Parent terms: is a abnormal supraoccipital bone morphology

Genes whose perturbation gives this phenotype (10):
- Apaf1 (apoptotic peptidase activating factor 1): Apaf1<ytj>/Apaf1<ytj> PMID:23892366
- Foxc2 (forkhead box C2): Foxc2<tm1Blh>/Foxc2<tm1Blh> PMID:9106663
- Gbx2 (gastrulation brain homeobox 2): Gbx2<tm1.1Mrt>/Gbx2<tm1.1Mrt> PMID:9247335
- Gtf2ird1 (general transcription factor II I repeat domain-containing 1): Gtf2ird1<Gt(XE465)Byg>/Gtf2ird1<+> PMID:19109438
- Hhat (hedgehog acyltransferase): Hhat<Tg(TFAP2A-cre)1Will>/Hhat<Tg(TFAP2A-cre)1Will> PMID:23055936
- Lmx1b (LIM homeobox transcription factor 1 beta): Lmx1b<tm1Rjo>/Lmx1b<tm1Rjo> PMID:9664684
- Nkx3-2 (NK3 homeobox 2): Nkx3-2<tm1.1Tlu>/Nkx3-2<tm1.1Tlu> PMID:10572046; Nkx3-2<tm1Tlu>/Nkx3-2<tm1Tlu> PMID:10572046
- Prrx1 (paired related homeobox 1): Prrx1<tm1Tex>/Prrx1<tm1Tex> PMID:7758948
- Scube1 (signal peptide, CUB domain, EGF-like 1): Scube1<tm1Rbya>/Scube1<tm1Rbya> PMID:18303018
- Wdr19 (WD repeat domain 19): Wdr19<twto>/Wdr19<twto> PMID:22228095
